Organism: Escherichia coli K-12
Source: Gene Ontology annotations
Aspect: biological process
Evidence codes: IBA biological aspect of ancestor; IMP mutant phenotype

Genes annotated directly (3):
- puuA (glutamate-putrescine ligase): involved in, IBA
- speG (spermidine N-acetyltransferase): involved in, IMP PMID:7642535
- puuD (gamma-glutamyl-gamma-aminobutyrate hydrolase): involved in, IBA

Further genes annotated to more specific terms (8):
- patA (putrescine aminotransferase)
- patD (gamma-aminobutyraldehyde dehydrogenase)
- puuB (gamma-glutamylputrescine oxidase)
- puuC (gamma-glutamyl-gamma-aminobutyraldehyde dehydrogenase)
- puuE (4-aminobutyrate aminotransferase PuuE)
- puuP (putrescine:H(+) symporter PuuP)
- puuR (DNA-binding transcriptional repressor PuuR)
- sad (succinate semialdehyde dehydrogenase (NAD(P)(+)) Sad)

GO term: polyamine catabolic process
The chemical reactions and pathways resulting in the breakdown of polyamines, any organic compound containing two or more amino groups.
Identifier: GO:0006598
Synonyms: polyamine breakdown; polyamine catabolism; polyamine degradation
Parent terms: is a polyamine metabolic process; is a biogenic amine catabolic process
Child terms with annotated genes: putrescine catabolic process (10); spermidine catabolic process (1); spermine catabolic process (1)
